Disease: Stapes Ankylosis with Broad Thumbs and Toes
Species: Homo sapiens
Database: Rat Genome Database disease ontology annotations
Identifier: DOID:9004791
Synonyms: ANKYLOSIS OF STAPES, HYPEROPIA, BROAD THUMBS, BROAD FIRST TOES, AND SYNDACTYLY; STAPES ANKYLOSIS SYNDROME WITHOUT SYMPHALANGISM; Teunissen-Cremers syndrome
Parent terms: is a syndactyly; is a ankylosis
Evidence codes: IAGP association of genotype and phenotype

Genes annotated directly (1):
- NOG (noggin): IAGP from ClinVar; IAGP from OMIM; IAGP from ClinVar PMID:12089654; 1 more
